glucose metabolic process
Candida dubliniensis CD36, Gene Ontology annotations

The chemical reactions and pathways involving glucose, the aldohexose gluco-hexose. D-glucose is dextrorotatory and is sometimes known as dextrose; it is an important source of energy for living organisms and is found free as well as combined in homo- and hetero-oligosaccharides and polysaccharides.

Identifier: GO:0006006
Synonyms: cellular glucose metabolic process; glucose metabolism
Parent terms: is a hexose metabolic process
Child terms with annotated genes: glucose catabolic process (2); gluconeogenesis (1)
Aspect: biological process
Evidence codes: IEA electronic annotation

Genes annotated directly (2):
- TDH3 (glyceraldehyde-3-phosphate dehydrogenase (phosphorylating)): acts upstream of or within, IEA
- ZWF1 (glucose-6-phosphate dehydrogenase): acts upstream of or within, IEA

Further genes annotated to more specific terms (3):
CDC19, PCK1, TPI1
